Relations of Homo sapiens ELOCP3 in curated interaction databases, through Pathway Commons

ELOCP3 interacts with CEP57 (BioGRID) [PMID 23443559]; COPS5 (BioGRID) [PMID 21145461]; COPS6 (BioGRID) [PMID 21145461]; CUL2 (BioGRID) [PMID 21145461]; CUL5 (BioGRID) [PMID 21145461]; DCUN1D1 (BioGRID) [PMID 21145461]; NEDD8 (BioGRID) [PMID 21145461].